MATK (megakaryocyte-associated tyrosine kinase)
Homo sapiens, KEA3, Cheng.PPI library

Content: binding partners compiled by Cheng and colleagues

Interacting proteins (10):
- LYN (LYN proto-oncogene, Src family tyrosine kinase)
- NTRK1 (neurotrophic receptor tyrosine kinase 1)
- CD36 (CD36 molecule (CD36 blood group))
- PXN (paxillin)
- ERBB2 (erb-b2 receptor tyrosine kinase 2)
- KIT (KIT proto-oncogene, receptor tyrosine kinase)
- EWSR1 (EWS RNA binding protein 1)
- SRC (SRC proto-oncogene, non-receptor tyrosine kinase)
- PTK2B (protein tyrosine kinase 2 beta)
- CACNA1A (calcium voltage-gated channel subunit alpha1 A)
